Organism: Homo sapiens
Source: Harmonizome dataset DISEASES Text-mining Gene-Disease Association Evidence Scores 2025
Set type: disease
Association: gene-disease associations from automated text-mining of biomedical literature
Measurement: association by text-mining

Genes (1204):
IL1B, TNFSF11, IL6, MMP8, TNF, TNFRSF11B, CXCL8, IL1A, IL10, ACP5, TLR2, IL17A, RUNX2, TLR4, BGLAP, CRP, MMP9, IFNG, JPH2, TRIM25, BMP2, CTSK, IL4, NFATC1, TGFB1,
MMP1, CD4, CCL2, GLT6D1, LTF, CTSC, SPP1, SP7, IL18, MMP3, CAMP, TIMP1, IBSP, PTGS2, MMP2, MMP13, ALB, NLRP3, INS, CEMP1, ELANE, CASP1, DEFB103A, DEFB4A, ICAM1,
NFKB1, FN1, MYD88, MPO, SOST, DCSTAMP, IL2, HTN3, GAPDH, CD8A, DEFB1, AMBN, CCL3, HSPD1, CSF2, DSPP, AKT1, TRAF6, STATH, FOS, DMP1, IL13, FGF2, PRTN3, THY1,
CTNNB1, ITGB2, CCL5, C5AR1, ENG, CSF1, IL1RN, FOXP3, PXDN, PXDNL, STAT3, NFKBIA, CTSG, ITGAM, ACTB, VCAM1, PTPRC, NT5E, PIK3CG, JUN, PIK3CD, PIK3CB, CXCL1, CXCL10, HTN1,
PIK3CA, PADI4, IL22, CCK, TLR9, ALPL, NOD2, PTH, IL33, FCGR3B, FGF7, SELE, CCL20, LEP, IL5, ADIPOQ, IL17F, NOD1, HMOX1, APOE, RETN, CXCL12, CSF3, DKK1, BMP7,
IL11, MCAM, CASP3, RETNLB, TIMP2, MRC1, SIGLEC5, C3, TLR1, CD68, PLG, POSTN, CTSS, CD86, LPO, TNFRSF11A, GSDMD, HLA-DRB1, ENO1, MAPK3, ITGB1, TREM1, SPARC, FGF5, FGF16,
FGF18, FGF20, FGF22, PADI2, FGF6, FGF10, FGF17, CD34, FGF4, FGF3, EGF, FGF9, HIF1A, CD44, OCSTAMP, OSCAR, FGF8, FCGR3A, NAMPT, COL1A1, PECAM1, CTSB, CMC2, AMY1B, TLR5,
AIM2, MTOR, PPARG, CMKLR1, LAMC3, CST4, IRAK1, IGF1, ERV3-1, ERVFRD-1, SIRT1, A2M, ODAM, CDH1, CXCR4, MMP12, GSK3B, ERVW-1, CCL4, ALPG, MMP7, ALPI, TLR3, BCL2, ELN,
DEFA1B, FPR1, SERPINE1, FCGR2A, GPX3, THNSL2, GPX5, ITGAX, NFE2L2, ITGAL, IL17RA, TNFRSF1A, GPX7, GPX6, GPX8, GPX2, CD19, LY96, HMGB1, STAT1, TAC1, WNT5A, TP53, IL1R1, IL7,
LTA, MMP14, OCLN, SLPI, ALPP, CD80, ATP6V0D2, AGER, APP, CCR5, CXCR2, IFNB1, SERPINA1, EDIL3, CALCR, PTX3, SELP, CXCL2, CD40, CD40LG, IFNA1, FPR2, CD209, AZU1, ACE2,
HP, GPR32, DEFB4B, MMP20, S100A8, HACD1, CD63, BMP4, ACE, CSF1R, IDO1, MUC7, AGBL2, CA6, TLR7, AMTN, BPIFA2, SERPINB2, TJP1, ARG1, CA9, AMY2B, TBX21, KLK11, IL9,
LGALS3, ATP12A, ATP4A, KNG1, AMY2A, SOCS3, CD1C, CCR2, NOS2, IL37, PHEX, ENAM, GDF5, GPT, FOXO1, CXCL5, CD163, TLR6, CD1B, MMP25, VTN, LTB4R, CCL11, CD9, AHR,
C1S, BAX, BSG, TNFSF13B, IL34, NLRP6, WNT3A, NOS3, HGF, CD1D, ANXA5, RARRES2, ABHD12B, FGF13, LBP, DPP7, IL15, CD1A, VAMP3, LCN2, PIK3C3, CD274, LYZL1, IKBKB, MAPK8,
FGF23, RELA, SCARB1, SMR3B, P2RX7, CD83, S100A12, TLR8, CD36, OSM, SRC, GUSB, C1R, CTRL, LRP5, ANXA1, SOCS1, SCARB2, CCRL2, DPP4, TREM2, ALOX5, BECN1, CCR6, SELL,
CXCL9, CREB1, CD1E, LCP1, MMP10, NLRC4, FASLG, IL3, CTLA4, LOX, AGT, CD81, S100A9, DEFA3, TRPV1, MBL2, EIF2AK3, HPX, CCR7, CST3, GDF2, CST2, SMAD2, RHOA, NGF,
VWF, CHUK, CYBB, CXCL6, BMP6, REL, CYCS, CD28, GATA3, RRAGB, C3AR1, MIF, CCL22, HAMP, DEFB104A, PTGES, CDH5, CXCR3, BDNF, ASPN, CASP8, PGLYRP1, CCR1, EPRS1, PLAU,
FDCSP, ESR1, RIPK2, TNFRSF1B, HBD, HNMT, ALCAM, SMAD3, CDKN2A, HSH2D, CST1, SDC1, IL25, IL17C, CTRB2, KEAP1, EDN1, SERPINB1, CTRB1, CLEC7A, TGFB3, TXN, WNT10B, WHAMM, DLX5,
HSPA4, FCGR2B, CD59, DEFA1, NLRP1, TNFAIP6, IL6R, DMBT1, IRF3, CA2, NANOG, INSR, MMP28, ZNF718, H3-3B, JAK2, HDAC9, ACAN, GPR141, PCNA, FERMT1, H3C12, LYZ, JAK1, EPO,
H3-5, H3-4, H3C13, CCN2, BRINP3, NLRP2, IL23A, CASP9, ADM, CCND1, IRF8, COL1A2, FFAR2, GCG, DNMT1, CTSL, IDO2, EFNB2, MLKL, BPI, CXCR1, SMAD5, TNFRSF10A, FCGR1A, DEFB104B,
MEPE, C4A, DCN, GC, CXCL13, PYCARD, MMP24, UBE2K, PF4, GLB1, NELFCD, GPR18, S100A7, CXCL11, SYK, PI3, CLEC19A, CXCL3, RELB, PTK2, TGFA, STAT6, TIRAP, MYC, HSPB3,
SEMA3A, IL23R, EGFR, AADACL2, PIGR, BGN, MS4A1, HAX1, CD207, CLU, ITGB3, FCER1G, MAPK14, MUC5B, EPHB4, TIMP3, MTM1, CCL7, CX3CL1, SOX2, CMA1, MZB1, IRS1, KRT14, IRAK4,
DNAH8, CTSD, SOCS6, DUOX2, ICAM3, CLDN1, IL16, TNFAIP3, SOX9, ITGAE, KRT13, CD69, TLR10, NOX4, PRKACB, PRKACA, TSG101, NKRF, POU5F1, PTPN22, NOG, PRKACG, TBL1X, ADAM17, SOD2,
REN, IRF4, F3, CLDN7, NPY, PTEN, C5, DUOX1, IFI16, IL19, HSPA5, TIMP4, BCKDHA, PTGS1, SOD1, IL32, PLAT, ATG5, ETS1, HMGCR, PPARA, TECR, DUSP1, PFN1, IL4R,
IRAK3, PTHLH, CD38, PPARGC1A, NES, FFAR4, SERPINA5, IRF1, SAA1, APOB, FERMT3, PXN, BMP1, FLG2, PTGER4, IFNL1, TYROBP, NEK7, ITLN1, RIPK3, CAMTA1, POMC, AP3B2, KDM6B, TERT,
TMPRSS2, RIPK1, ALOX15, CASP4, SERPINH1, NCF1, METTL3, NELL1, APOA1, INPP5D, LPL, CISH, PLCG2, OLR1, NEU1, SAA2, FBN1, CCL19, MSX2, NLRP12, XDH, BPIFA1, FLG, RORC, FUT4,
FURIN, CX3CR1, CSTB, PDZK1IP1, PAF1, FCAR, NFKB2, IRF5, ITGAV, DCD, JCHAIN, RRAGA, KDR, STAT5B, KLF4, VIP, HDAC1, THBS1, SPI1, RAG1, SMURF1, GHRL, GSR, NQO1, SOCS7,
STAT5A, ARG2, IL17B, SERPINA12, C4B, NGFR, NOTCH1, TMEM201, CEACAM8, CHI3L1, PPBP, CD24, B2M, IL31, ADAMTS4, BCL2L1, IL7R, LDLR, TGFB2, COL3A1, SFRP1, CDH17, IL10RA, MAF, CD276,
ADIPOR1, VCL, RO60, KCNK1, CDC42, CD55, HSPB1, PTPN2, MAPT, TCIRG1, CCL21, CCL17, DLX3, MAFB, PLA2G7, IL36G, CCL25, GJA1, PRR4, LEPR, CD27, IL17RC, FABP4, KIT, KLK4,
HSPE1, TUG1, ENTPD1, CLPB, FFAR3, COL5A1, BACE1, ANGPT1, ADI1, MAPK11, NFAT5, ABCA1, F11R, AIF1, AQP5, CXCL16, ESR2, NCAM1, FBXO38, CD79A, FAP, ADAM10, DNTT, IGFBP5, SNCA,
RAC2, CCR3, GLI1, SLC2A4, TYRP1, HSP90AA1, NOS1, FOXO3, IFNGR1, ICAM2, CD2, FADD, CCL8, IL6ST, GPX4, CLEC4E, SNAI1, MMP16, CD47, LAMP2, SIRT6, PCP4, CSTA, CASP5, SEMA4D,
HSP90AB1, PRDM1, SMAD4, LIF, GPT2, IRAK2, CALML5, CALM3, ADGRE1, MYH14, GRN, AREG, CCL13, SERPINA3, PRF1, IL18R1, PTGER3, KITLG, NR1I2, PPIA, MAP1LC3B, MAP1A, TGFBR1, NFE2, MORN2,
SHISA9, STAT4, PIP, PLA2G2A, DENND2B, TFRC, PTGDR, AXIN2, CAV1, CD177, CHIA, CR1, PTGER1, APOH, SIRT3, IL21, IFNA2, GZMB, SERPING1, XBP1, ZNF57, HLA-B, TIGIT, HPRT1, HTRA1,
LTA4H, CALML3, PTK2B, MEFV, TNFSF13, ATG7, TBK1, EGR1, MAPK12, ITGAD, CEBPB, TXNIP, IGF2, NOX1, DEF6, CDKN2B, GFM1, MAPK13, MMP26, LYST, LEF1, H2BC21, R3HDM1, ULK1, TUFT1,
EZH2, PTAFR, IL17D, TNFSF12, CALML4, CALML6, TRPA1, HSPB2, BMP3, EP300, IRF7, CYP1A1, NCF2, CRACR2A, MAP2K1, B3GAT1, FAM20C, CD5, NRP1, SPHK1, NFKBIL1, FDPS, TLN1, F2, THBD,
CCL18, FCN1, KRT2, RAG2, ANPEP, JAG1, GAS6, PON1, ANXA8, TGM2, AHSG, CYP27B1, PADI3, ATP6V1C1, HBA2, IL38, VAMP8, KRT4, FCN2, VEGFC, BCL6, CHIT1, HDAC2, KL, TNFSF10,
CST5, C5AR2, ZFP36, BCL2L11, DDX53, ALOX5AP, PTH1R, KAT2A, RORA, AMELX, TGFBR2, FGD5, CFL1, GDF15, CGAS, TRAF1, PFN3, DSC1, SERPINF2, LRP6, MME, CA1, IFNA17, SFRP2, DSG1,
LYN, FCN3, HNF4A, LAP3, PFN4, ADIPOR2, SH3BP2, TRAF3, BIRC5, EIF2AK2, S100P, TFF3, TET2, ADAMTS3, ROR2, ATG16L1, ITGA5, MAPK1, PGF, ZEB1, NCF4, BTK, CLDN4, HLA-A, CDH2,
DNMT3A, KRT10, IL36RN, F2RL1, CFP, ITGB6, SUCNR1, KRT1, PADI6, NCR2, OGA, GSDMA, TSLP, CSF3R, MMP11, PDCD1LG2, FNDC5, NOTCH2, PLS1, MERTK, ITGA4, IL26, AKT2, ERN1, DNMT3B,
CTH, TMEM37, KRT19, LGALS1, NLRC5, PDCD1, MMUT, PDGFB, MMP15, ATF4, P2RX5, PRSS3, ATG12, SEC11C, DKK2, SQSTM1, CBS, ADAM8, CA8, NAIP, C4BPA, PCSK9, ACKR2, BIRC3, GFER,
YWHAZ, PANX1, H2AC18, IL2RA, FMOD, MT1E, TNFRSF18, CCR9, ITGA2B, FAM180A, ENPP1, CCN1, OPRPN, TRIM21, LAMP1, PLEK, GNS, MX1, CD14, VCAN, SELPLG, FAM20A, TICAM1, CD33, DEFB128,
H2AC20, LCN1, FAS, TPI1, IL33R, NFIC, GSTM1, TM9SF2, CP, FLNA, FTO, IL12RB2, DEFB113, AGBL3, RBP4, PLEKHO1, TFF2, CEACAM1, WNT1, ZNF675, CARD9, RGS1, MFSD1, KAT2B, CD180,
EPHX2, CADM1, EPAS1, ELAVL1, ECE1, IKBKG, PDCD4, IL1RAP, HLA-C, NR1H4, PLPPR4, DNAJB7, CD46, MSX1, SATB2, IRAK1BP1, PAEP, PF4V1, SIRPB1, MUC2, ANGPTL4, ANXA2, ZBP1, CYBA, FSTL1,
TET1, HDC, RBPJ, TRAF3IP2, VIM, KLF2, GDNF, S1PR2, PLTP, SIRPA, SMAD6, AZGP1, CKB, MYH9, MAP3K7, ZG16B, TMEM258, ITIH4, PKM, HBA1, TYK2, PIEZO1, ATF6, IL24, ORM1,
HDAC3, DICER1, FLT1, DET1, PINK1, ZNF136, TLN2, TAS2R38, ACHE, PROM1, KRAS, POTEF, FFAR1, MB, GSDME, SSUH2, MRGPRX2, PPIG, CYP27A1, NLRP10, PPARD, TWIST1, REG3G, IVL, SREBF1,
GPNMB, NLRX1, HAO1, CASP7, F2R, TAB2, IFNA14, TGM3, LCE6A, IFNA13, BCL2A1, WNT10A, SMAD7, LIN28A, CKMT1B, NID1, PTGES2, CEBPA, TMEM181, ACKR1, IFNA6, CCL23, MMP17, STUB1, CKMT2,
AGO2, CKM, CFH, CLCN7, CHGA, NR3C1, SPAG4, VDAC1, IFNA16, IFNA7, SEC11A, SLC23A1, CALR, RGS10, LMNB1, PSEN1, TRPV4, IKBKE, IFIH1, ARRB2, MKX, GFAP, APLN, CXCR5, BRD4,
IFNA4, IFNA21, IFNAR1, IFNA8, IFNA10, PLCB2, ARRB1, TMC6, IFNA5, PTN, DKK4, PAX9, S100A4, RUNX1, CYTH1, VAV1, RAB27A, TFEB, KAT6B, CA13, OAZ1, BPIFB2, COL2A1, CA3, GCLC,
AGTR1, MREG, CNR2, CA5B, CYP24A1, IGFBP3, LY86, IL36A, TICAM2, SLC2A1, HLA-DOA, WNT16, CFB, RBSN, SHH, BCHE, IL2RG, PLCG1, UHRF2, OMD, IL10RB, HSPA8, CBLL1, TH, BNIP3,
PADI1, NCR1, JSRP1, SOD3

Gene set: Periodontitis
Inflammation and loss of connective tissues supporting or surrounding the teeth. This may involve any part of the PERIODONTIUM. Periodontitis is currently classified by disease progression (CHRONIC PERIODONTITIS; AGGRESSIVE PERIODONTITIS) instead of age of onset. (From 1999 International Workshop for a Classification of Periodontal Diseases and Conditions, American Academy of Periodontology) (Experimental Factor Ontology, EFO_0000649)
